microRNA set: NONMMUG038642
Species: Mus musculus
Database: miEAA, NPInter mature

microRNAs (4):
mmu-miR-5624-3p mmu-miR-31-5p mmu-miR-219a-5p mmu-miR-499-5p
